Transcription factor: ZNF414 (zinc finger protein 414)
Species: Homo sapiens
Database: ChEA3 tissue library, fibroblast
Content: genes co-expressed with the factor in samples of this tissue

Co-expressed genes (300):
CD3G, CDKL1, CELF5, ZNF66, AC091493.1, LMO3, SLC25A48, DAW1, EMX2, SUZ12P1, ALG14, PPIL6, DPP6, RPS3AP46, SFI1, MDGA2, DLX6, USF1, RHD, GPR35, GPLD1, RP11-628J14.1, UBTFL11, LYPD4, CFAP157,
SLC26A4, GDPGP1, DOK2, RP11-451G4.2, HTATSF1P1, TRIM72, C16orf54, STK31, CACNA1A, GCM1, SCUBE1, MS4A2, RAB12, RSRC1, NIFKP4, LTB4R, PIGX, AMER3, ZSWIM1, LRRC4C, POU2F3, MSX1, CTD-2062F14.2, MTHFD2P1, CELF4,
PCDH17, ZNF333, HIF3A, ZNF320, SULT1A1, CACNA1E, HMGN1P14, SIX3, PGBD4, KCNJ3, LRRC37A, RP11-350G24.2, KXD1, HEPACAM, KCNJ15, RP11-503N18.5, LLNLF-187D8.1, AC002429.5, ZNF688, ANKRD13D, FOXP2, SERAC1, CACNA1D, DNASE1, SYT12,
AC083899.1, HNRNPA1P54, ITGAX, BPNT1, MPZL3, CNR2, TNIP3, LGI1, PCDHB1, ZNF578, RP11-154D6.2, CCNDBP1, OPRK1, EYA1, MIA2, TIPE1, ELAVL3, ATP8A2, KCNMB1, FAM76A, HINT3, METTL16, MMACHC, ZC2HC1C, PCDHGB6,
SP110, RP1-34L19.1, U2AF1L4, ZNF285, AFMID, SLITRK4, BTN3A2, EFR3B, HNF1B, HOOK2, SPATA4, SHROOM1, ZNF268, RAB2B, MON1B, ANKS4B, RP11-44M6.3, FOXB1, NOVA1, BTBD7P1, FGF12, C9orf78, CAMK2B, ZNF652, FBXL17,
DCLRE1C, FBXO48, PPIAL4G, SHOX, FAM110D, ZNG1E, GRM3, XKR4, PEAK3, ZNF483, DAAM1, TIMM50, ZBTB20, MS4A10, ADNP, H2BC26, GPATCH2, ERBB3, AC008686.1, CCNC, CNKSR2, GPR83, IL1RAPL1, SRGAP2B, MARVELD3,
ANO5, PDE11A, RP11-38O23.4, CICP27, IL5RA, LIPH, MYH7B, PTGIR, TRIM41, VAMP2, MIR9-1HG, GRIA4, RREB1, CEP152, STRIP2, CD226, RND1, USP27X, PRCP, NEK5, EMP2, SAMD3, KB-1980E6.2, ZNF397, PAX6,
MAPKBP1, KLHL30, PPM1N, RSKR, TRIML2, RP11-113I24.1, GJD2, SCYL3, ABCD4, BCDIN3D, FCGR2A, FKBP9P1, SRSF4, HAUS5, KLLN, TNFRSF25, NOG, ASGR1, ARID3A, RPS6KA6, GNPTAB, STAG2, ADRB1, ZNF891, RP5-994D16.11,
FMR1, PER2, ABC7-42418200C9.1, KHDRBS2, SKIDA1, AC074141.3, NPAS3, PPIE, TNFSF13B, MOGAT3, SPATA17, SLC29A4, TTC39C, NOL4, SLITRK1, PPARA, PLD5, RND2, LANCL3, C6orf132, FILIP1, MRPS23, VRK3, RRN3P3, RPSAP48,
CSF2RA, DCUN1D3, OR8B5P, COMMD4, LILRA5, MIX23, ACSF3, ZNF527, RNF122, ZNF280B, DCP1A, HNRNPA1P40, EMCN, RP11-334E6.2, RP5-928E24.4, ZNF284, RBFOX3, ZNF200, CCDC170, IRF4, SAMD12, BCL10, RP4-569D19.5, SCRG1, AC004386.4,
FUT2, TOX4, CCNL1, BROX, MAFF, FAR2P1, SDC3, DNAJB5P1, LIN52, FAM184B, SLC60A2P1, FGF18, PCDH9, UBTFL9, GPR85, ZBTB25, RAD52, GPALPP1, CEBPZOS, DSTNP1, AC000367.1, TCEANC, CCR4, SIAE, FGF8,
MYO3B, RABGGTB, HOMER2, MIGA1, RP11-93O17.2, ARHGEF26, PLAG1, ZDHHC15, ZYG11A, MEMO1, PAK5, PIAS2, DR1, ADAMTS18, KIAA1210, APOOL, TRIM38, NKX3-1, PTAFR, CT55, PCNX2, SENP2, RGS9, PRRG3, SLC35F1
